# GOMF_MICROTUBULE_SEVERING_ATPASE_ACTIVITY

Organism: Homo sapiens
Source: MSigDB 2026.2.Hs, GO molecular function

microtubule severing ATPase activity

Members (9):
DRC11, DRC11L, FIGN, FIGNL1, FIGNL2, KATNA1, KATNAL1, KATNAL2, SPAST

Exact source: GO:0008568
